microRNA set: 25552472
Species: Arabidopsis thaliana
Database: miEAA, miRBase Pubmed precursor

microRNAs (1):
ath-MIR10515
